Organism: Pseudomonas aeruginosa PAO1
Source: Gene Ontology annotations
Aspect: biological process
Evidence codes: IDA direct assay; IEA electronic annotation

Genes annotated directly (2):
- kdsA (2-dehydro-3-deoxyphosphooctonate aldolase): involved in, IDA PMID:10220877
- PA3242 (lipid A biosynthesis lauroyl acyltransferase): involved in, IEA

GO term: Kdo2-lipid A biosynthetic process
The chemical reactions and pathways resulting in the formation of Kdo2-lipid A, a lipopolysaccharide (LPS) component.
Identifier: GO:0036104
Synonyms: 3-deoxy-d-manno-octulosonic acid-lipid A biosynthesis; Kdo2-lipid A anabolism; Kdo2-lipid A biosynthesis; Kdo2-lipid A formation; Kdo2-lipid A synthesis
Parent terms: is a phospholipid biosynthetic process; is a glycolipid biosynthetic process; is a dicarboxylic acid biosynthetic process; is a lipooligosaccharide biosynthetic process; is a fatty acid derivative biosynthetic process
